# abnormal seizure response to inducing agent

Organism: Mus musculus
Source: Mouse Genome Informatics, Mammalian Phenotype annotations of single-gene genotypes

anomaly in the seizure activity response to an agent that normally can induce uncontrolled electrical activity in the brain, producing a physical convulsion and/or minor change in physical behavior

Genes whose perturbation gives this phenotype (5):
- Atp1a3 (ATPase, Na+/K+ transporting, alpha 3 polypeptide): Atp1a3<Myk>/Atp1a3<+> PMID:22025725; Atp1a3<tm1Mika>/Atp1a3<+> PMID:30071271
- Cdkl5 (cyclin dependent kinase like 5): Cdkl5<tm1.2Cogr>/Cdkl5<tm1.2Cogr> PMID:24838000; Cdkl5<tm1.2Cogr>/Y PMID:24838000
- Nos1 (nitric oxide synthase 1, neuronal): Nos1<tm1Plh>/Nos1<tm1Plh> PMID:12781920
- Nos3 (nitric oxide synthase 3, endothelial cell): Nos3<tm1Plh>/Nos3<tm1Plh> PMID:12781920
- Tyro3 (TYRO3 protein tyrosine kinase 3): Tyro3<tm1Grl>/Tyro3<tm1Grl> PMID:10227296

Further genes annotated to more specific terms (199):
Adamts4, Adgrv1, Agpat1, Aifm1, Akap5, Akt3, Alg13, Amph, Ap3m2, Apoe, Arhgap32, Arx, Asnsd1, Atp6v1b2, Avpr1b, Baiap3, Bhlhe40, Bsn, Ca7, Cacna1a, Cacna1g, Cacna2d2, Cdk5r1, Celf4, Chrna4,
Chrna5, Chrna7, Chrnb2, Chrnb4, Cit, Ckb, Clcn3, Cln3, Cnr1, Cntn2, Cntn5, Cntnap2, Coq8a, Crem, Dnm1, Drd2, Dyrk1a, Ecpas, Eef1d, Efhc1, Elfn1, Elfn2, Elp1, Eml1, Faim2,
Fcgr2b, Fgf13, Fgf14, Fgf22, Fgf7, Fmr1, Fosb, Fyn, Fzd9, Gabbr1, Gabra1, Gabrb3, Gabrg2, Gal, Gdi1, Gfap, Gfra2, Glra1, Glra3, Gnao1, Gnb1, Gng3, Gria3, Gria4, Grik2,
Grik5, Grin1, Grin2a, Grm5, Grm7, Gsg1l, Hcn2, Hcrtr1, Hdac4, Hexb, Hnrnph2, Hnrnpu, Hrh2, Htr1a, Htr2c, Htr4, Htr7, Igsf9, Impa1, Iqsec2, Jun, Kcna1, Kcna2, Kcnc2, Kcnh3,
Kcnip1, Kcnj6, Kcnk2, Kcnq2, Kcnq3, Kcnt1, Kdm1a, Kif4, Klk8, L2hgdh, Lamp5, Letm1, Lgi1, Lhx6, Lrrc4b, Mapk10, Mapt, Mbnl2, Mbp, Mc2r, Mecp2, Mt3, n-TRtct5, Ndufs4, Neurod2,
Nhlrc1, Nmf31, nmf88, Nos2, Npy, Npy2r, Nr4a3, Nrp2, Oprd1, P2rx6, Pah, Panx1, Pcmt1, Pde8a, Pdyn, Phf6, Plaur, Plcb1, Plcl1, Plp1, Plppr5, Ppp1r9b, Prickle1, Prickle2, Prrt2,
Ptgs2, Ptpro, Rbfox3, Rogdi, Ryr2, Scamp5, Scn1a, Scn1b, Scn2b, Scn8a, Scn9a, Senp2, Serpine2, Sez6, Shank3, sims, Sipa1l1, Slc10a4, Slc12a5, Slc12a6, Slc17a5, Slc18a3, Slc1a2, Slc1a3, Slc2a1,
Slc32a1, Slc4a10, Slc4a3, Slc6a11, Slc7a8, Slc9a6, Slitrk3, St3gal4, Stam, Syn1, Syngap1, Szt1, Szt2, Tecta, Thrb, Tmem151b, tmgc61, Tpp1, Trim3, Trpc5, Tubg1, Ube3a, Usf1, Zbtb20

Identifier: MP:0009357
Synonyms: induced seizures
Parent terms: is a seizures
Child terms with annotated genes: abnormal seizure response to pharmacological agent (147); abnormal seizure response to electrical stimulation (36); environmentally induced seizures (46); decreased susceptibility to induction of seizure by inducing agent (30); increased susceptibility to induction of seizure by inducing agent (117)
